Set: Rapadilino syndrome
Species: Homo sapiens
Database: Enrichr library Rare Diseases AutoRIF ARCHS4 Predictions
Set type: genes associated with a disease
Resource: https://amp.pharm.mssm.edu/geneshot/

Genes (200):
SMC4, RTEL1-TNFRSF6B, KIF20B, MAD2L1, NSD1, ATAD2, DEPDC1, XPO5, BUB1, NCAPD3, MCM3, SUPT16H, CENPE, TTK, DTL, ANAPC1, TOPBP1, SETD2, BRCA2, NTN3, NCAPD2, RRM1, GPR179, KIF23, CCNF,
IARS1, ILF3, BUB1B, PRPF40A, ECT2, HNRNPU, ASCC3, G3BP1, CDC6, FZR1, LMNB1, NONO, ZNF740, XPO1, WFIKKN1, ZNF79, RBM15, DMPK, TICRR, HJURP, NAA15, NCAPH, CCNA2, NDC1, DHX15,
KIF2C, NEMP1, RAD51AP1, LARP4, NUP50, GGCX, MKI67, PRC1, CSNK1D, JMJD8, CDCA2, NSD2, TOP2A, CTU2, SPAG5, CGB7, SFPQ, MCCD1, AC004980.7, PPAT, DCP2, CIP2A, UBR4, MSLNL, CIMAP1A,
ASPM, NCAPG, ZNF587B, ORC1, MCM10, RNF225, UBR5, FSCN2, KIFC1, KIF15, PEX39, RP11-576N17.3, RABL6, RPL6P29, SMARCC1, ZNF276, EXO1, ABCE1, SLFNL1, WDCP, TMPO, KRT8P29, NUP205, BIRC6, E4F1,
XRCC5, CAD, POLE, TEDC2, SF3B3, KIF11, CNOT1, CPSF1, ESPL1, KNTC1, LBR, CHTF18, CKAP5, CENPF, CSE1L, MELK, MCM7, KIF4A, ZNF646, EPRS1, EIF4B, MAP3K12, ZNF446, OR6L2P, CDT1,
TASOR2, BRCA1, NUP153, IPO5, NUP155, TAF4, TAS1R3, WDHD1, ZBTB12, FBXO5, POLQ, CTD-2311A18.1, FOXM1, TIGD5, TAP2, NCAPG2, UBA2, KIF22, FOXD4L4, FANCI, USP1, KIF14, PRKDC, RFWD3, AHCTF1,
KAZALD1, RIF1, BFAR, TPR, PCNPP5, CEP85, IPO7, TONSL, DDX11, USP24, SRPK1, EFTUD2, ATAD5, NUSAP1, POLA1, CTB-60B18.10, MDN1, MCM4, DGCR8, DNASE1L2, SF3B1, LENEP, PLK4, RAD54L, MCM8,
LARS1, HEATR1, PDS5A, NUP43, TPX2, ARHGAP11A, LRPPRC, FANCD2, DHX9, CDC25A, RANBP2, GGA3, TTF2, SLC9A5, P2RY11, EME2, NUF2, CCDC14, KIF20A, ACP4, KPNB1, PAICS, INCENP, MCM2, STIL
